Organism: Macaca mulatta
Source: Gene Ontology annotations
Aspect: biological process
Evidence codes: IEA electronic annotation

Genes annotated directly (1):
- KDM2B (lysine demethylase 2B): involved in, IEA

GO term: fourth ventricle development
The process whose specific outcome is the progression of the fourth ventricle over time, from its formation to the mature structure. The fourth ventricle is an irregularly shaped cavity in the rhombencephalon, between the medulla oblongata, the pons, and the isthmus in front, and the cerebellum behind. It is continuous with the central canal of the cord below and with the cerebral aqueduct above, and through its lateral and median apertures it communicates with the subarachnoid space.
Identifier: GO:0021592
Parent terms: is a animal gross anatomical part developmental process; part of ventricular system development; part of hindbrain development
